Organism: Homo sapiens
Source: Harmonizome dataset DISEASES Text-mining Gene-Disease Association Evidence Scores 2025
Set type: disease
Association: gene-disease associations from automated text-mining of biomedical literature
Measurement: association by text-mining

Genes (72):
- CYLD (CYLD lysine 63 deubiquitinase)
- ALPK1 (alpha kinase 1)
- KRT7 (keratin 7)
- NFIB (nuclear factor I B)
- MYB (MYB proto-oncogene, transcription factor)
- SOX10 (SRY-box transcription factor 10)
- KRT15 (keratin 15)
- KRT5 (keratin 5)
- PIP (prolactin induced protein)
- ZNF528 (zinc finger protein 528)
- CEACAM5 (CEA cell adhesion molecule 5)
- BCL3 (BCL3 transcription coactivator)
- NTRK3 (neurotrophic receptor tyrosine kinase 3)
- CD200 (CD200 molecule)
- TMEM207 (transmembrane protein 207)
- MYBL1 (MYB proto-oncogene like 1)
- KIT (KIT proto-oncogene, receptor tyrosine kinase)
- CLDN4 (claudin 4)
- TRAIP (TRAF interacting protein)
- TP53 (tumor protein p53)
- KRT20 (keratin 20)
- KRT8 (keratin 8)
- CD1E (CD1e molecule)
- CD1A (CD1a molecule)
- CD1B (CD1b molecule)
- PTCH1 (patched 1)
- TRPS1 (transcriptional repressor GATA binding 1)
- KRT10 (keratin 10)
- PHLDA1 (pleckstrin homology like domain family A member 1)
- DKK2 (dickkopf Wnt signaling pathway inhibitor 2)
- CD1C (CD1c molecule)
- CD34 (CD34 molecule)
- CD1D (CD1d molecule)
- NUTM1 (NUT midline carcinoma family member 1)
- ODAM (odontogenic, ameloblast associated)
- MIB2 (MIB E3 ubiquitin protein ligase 2)
- TIFA (TRAF interacting protein with forkhead associated domain)
- KRT14 (keratin 14)
- DAND5 (DAN domain BMP antagonist family member 5)
- KRT18 (keratin 18)
- GLMN (glomulin)
- NTRK2 (neurotrophic receptor tyrosine kinase 2)
- CRTC1 (CREB regulated transcription coactivator 1)
- MME (membrane metalloendopeptidase)
- RFNG (RFNG O-fucosylpeptide 3-beta-N-acetylglucosaminyltransferase)
- ZUP1 (zinc finger containing ubiquitin peptidase 1)
- ZNF444 (zinc finger protein 444)
- IKBKG (inhibitor of nuclear factor kappa B kinase regulatory subunit gamma)
- CTNNB1 (catenin beta 1)
- SYP (synaptophysin)
- PTCH2 (patched 2)
- LGR6 (leucine rich repeat containing G protein-coupled receptor 6)
- PLAG1 (PLAG1 zinc finger)
- FH (fumarate hydratase)
- CCDC39 (coiled-coil domain 39 molecular ruler complex subunit)
- TRAF6 (TNF receptor associated factor 6)
- DNMT3A (DNA methyltransferase 3 alpha)
- KRT19 (keratin 19)
- TP63 (tumor protein p63)
- ETV6 (ETS variant transcription factor 6)
- TCHH (trichohyalin)
- FAT2 (FAT atypical cadherin 2)
- MFNG (MFNG O-fucosylpeptide 3-beta-N-acetylglucosaminyltransferase)
- YAP1 (Yes1 associated transcriptional regulator)
- PLIN2 (perilipin 2)
- EVC2 (EvC ciliary complex subunit 2)
- NTF3 (neurotrophin 3)
- RNF31 (ring finger protein 31)
- ANO1 (anoctamin 1)
- CD99L2 (CD99 molecule like 2)
- MAD1L1 (mitotic arrest deficient 1 like 1)
- OTULIN (OTU deubiquitinase with linear linkage specificity)

Gene list: Spiradenoma
